Therapeutic Target Database, clinical trial target

Drugs by highest clinical status
Phase 3: BVT.2733 (inhibitor); GLYCYRRHIZIN (inhibitor)
Phase 2a: INCB13739 (inhibitor)
Phase 2: JTT-654 (inhibitor); RG-4929 (inhibitor); BMS-770767 (modulator); UE-2343 (inhibitor); AZD-4017 (inhibitor); URSOLIC ACID (inhibitor)
Phase 1/2: Xanamem
Phase 1: BMS-816336 (inhibitor); BI-135585 (modulator); AZD8329 (inhibitor)
Discontinued in Phase 2: LY-2523199 (inhibitor)
Discontinued in Phase 1: AMG-221 (inhibitor); PF-915275 (inhibitor)
Preclinical: HPP-851 (inhibitor)
Terminated: BVT-3498 (inhibitor)
Investigative: Adamantan-1-yl-piperazin-1-yl-methanone (inhibitor); MERCK-544 (inhibitor); 3-benzyl-1-cyclohexylpyrrolidin-2-one (inhibitor); (4-methoxyphenyl)(4-phenylazepan-1-yl)methanone (inhibitor); 3-epicorosolic acid methyl ester (inhibitor); 1-(4-chlorophenyl)-2-(phenylsulfonyl)ethanone (inhibitor); 2-(phenylsulfonyl)-1-p-tolylethanone (inhibitor); 2-(o-toluidino)-5-ethylthiazol-4(5H)-one (inhibitor); 1-(4-methoxyphenylsulfonyl)-4-phenylazepan-4-ol (inhibitor); 2-(4-tosylpiperazin-1-yl)nicotinonitrile (inhibitor); PF-877423 (inhibitor); 1-phenyl-3-(phenylsulfonyl)propan-1-one (inhibitor); 1-(4-ethylphenylsulfonyl)-4-phenylazepan-4-ol (inhibitor); FIG 1 (inhibitor); A-849531 (inhibitor); 1-(4-fluorophenyl)-3-(phenylsulfonyl)propan-1-one (inhibitor); Adamantan-2-yl-piperidin-1-yl-methanone (inhibitor); 1-phenyl-4-(1-phenyl-1H-tetrazol-5-yl)butan-2-one (inhibitor); Tormentic acid methyl ester (inhibitor); 1-(phenylsulfonyl)butan-2-one (inhibitor); 1-(4-nitrophenyl)-2-(phenylsulfonyl)ethanone (inhibitor); 1,1-diphenyl-3-(phenylsulfonyl)propan-2-one (inhibitor); N-benzyl-N-(phenylsulfonyl)benzamide (inhibitor); Adamantan-1-yl-(4-ethyl-piperazin-1-yl)-methanone (inhibitor); 11-keto-ursolic acid (inhibitor); 2-(cyclooctylamino)-5,5-diethyloxazol-4(5H)-one (inhibitor); Piperidine-1-carboxylic acid adamantan-2-yl ester (inhibitor); SKI-2852 (inhibitor); 5-isopropyl-2-(phenylamino)thiazol-4(5H)-one (inhibitor); Adamantan-1-yl-piperidin-1-yl-methanone (inhibitor); 1-(3,4-dichlorophenyl)-2-(phenylsulfonyl)ethanone (inhibitor); 1-(3-chloropyridin-2-yl)-4-tosylpiperazine (inhibitor); 1-(4-ethylpiperazin-1-yl)-2-phenylethanone (inhibitor); 1-(3-methoxyphenyl)-2-(phenylsulfonyl)ethanone (inhibitor); Corosolic acid (inhibitor); CNX-010 (inhibitor); Piperidine-1-carboxylic acid adamantan-2-ylamide (inhibitor); 3-acetyl-11-keto-ursolic acid (inhibitor); 2-(2-chlorophenylamino)-5-methylthiazol-4(5H)-one (inhibitor); 1-(4-chlorophenylsulfonyl)-4-phenylazepan-4-ol (inhibitor); Carbenoxolone (inhibitor); 2-(benzylamino)-5,5-diethyloxazol-4(5H)-one (inhibitor); 1-(4-tert-butylphenylsulfonyl)-4-methoxyazepane (inhibitor); 1-(4-methoxyphenyl)-2-(phenylsulfonyl)ethanone (inhibitor); EQ-1280 (inhibitor); 1-(4-fluorophenyl)-2-(phenylsulfonyl)ethanone (inhibitor); 1-(3,5-dimethylphenyl)-2-(phenylsulfonyl)ethanone (inhibitor); 1-(4-tert-butylphenylsulfonyl)azepan-4-ol (inhibitor); 1-(1-phenyl-1H-tetrazol-5-ylthio)propan-2-one (inhibitor); 1-(2-adamantyl)-3-benzylpyrrolidin-2-one (inhibitor); 1-(3-methylpyridin-2-yl)-4-tosylpiperazine (inhibitor); 2-(o-toluidino)-5-isopropylthiazol-4(5H)-one (inhibitor); 2-(phenylsulfonyl)-1-(thiophen-3-yl)ethanone (inhibitor); Abietic acid (inhibitor); 1-(3-nitropyridin-2-yl)-4-tosylpiperazine (inhibitor); Adamantan-1-yl-pyrrolidin-1-yl-methanone (inhibitor); 5,5-diethyl-2-(phenethylamino)oxazol-4(5H)-one (inhibitor); 1-phenyl-2-(1-phenyl-1H-tetrazol-5-yloxy)ethanone (inhibitor); 2-(adamantan-1-ylamino)-5,5-diethyl-oxazol-4-one (inhibitor); 3-acetyl-11-keto-beta-boswellic acid (inhibitor)
Investigative: 11-keto-beta-boswellicacid (inhibitor); Flavanone (inhibitor); (11-BETA)-11,21-DIHYDROXY-PREGN-4-ENE-3,20-DIONE (inhibitor); [(125)I] RB129 (inhibitor); 2-(N-Morpholino)-Ethanesulfonic Acid (inhibitor); 2'-Monophosphoadenosine 5'-Diphosphoribose (inhibitor)

Function: Catalyzes reversibly the conversion of cortisol to the inactive metabolite cortisone. Catalyzes reversibly the conversion of 7-ketocholesterol to 7-beta-hydroxycholesterol. In intact cells, the reaction runs only in one direction, from 7- ketocholesterol to 7-beta-hydroxycholesterol.
EC number: EC 1.1.1.146
Class: Short-chain dehydrogenases reductase
Synonyms: HSD11B1; 11beta-HSD1A; 11HSD1; 11-beta-hydroxysteroid dehydrogenase 1; 11-beta-HSD1; 11-DH; 11 beta-hydroxysteroid dehydrogenase type 1
Gene: HSD11B1
Target: Corticosteroid 11-beta-dehydrogenase 1 (HSD11B1)
